# lactate metabolic process

Organism: Sus scrofa
Source: Gene Ontology annotations
Aspect: biological process
Evidence codes: IEA electronic annotation

The chemical reactions and pathways involving lactate, the anion of lactic acid.

Genes annotated directly (2):
- LDHC (lactate dehydrogenase C): involved in, IEA
- LDHA (lactate dehydrogenase A): involved in, IEA

Further genes annotated to more specific terms (3):
INS, LDHB, LDHD

Identifier: GO:0006089
Synonyms: 2-hydroxypropanoate metabolic process; 2-hydroxypropanoate metabolism; alpha-hydroxypropionate metabolic process; alpha-hydroxypropionate metabolism; lactate metabolism
Parent terms: is a monocarboxylic acid metabolic process
Child terms with annotated genes: pyruvate fermentation to lactate (2); lactate biosynthetic process (1); lactate catabolic process (1)
